Set: Modrasone CTD 00001031
Species: Homo sapiens
Database: Enrichr library DSigDB
Set type: genes related to a drug: targets, kinase assay hits, perturbation signatures and literature links
Resource: http://tanlab.ucdenver.edu/DSigDB/DSigDBv1.0/

Genes (12):
CCL3 CCL2 IL4 IL2 CSF2 VEGFA IL5 AR CCL4 IFNG IL3 NR3C1
